# nuclear lamina

Organism: Homo sapiens
Source: Harmonizome dataset COMPARTMENTS Text-mining Protein Localization Evidence Scores
Set type: cellular component
Association: protein-cellular component associations from automated text-mining of biomedical literature
Measurement: association by text-mining

The fibrous, electron-dense layer lying on the nucleoplasmic side of the inner membrane of a cell nucleus, composed of lamin filaments. The polypeptides of the lamina are thought to be concerned in the dissolution of the nuclear envelope and its re-formation during mitosis. The lamina is composed of lamin A and lamin C filaments cross-linked into an orthogonal lattice, which is attached via lamin B to the inner nuclear membrane through interactions with a lamin B receptor, an IFAP, in the membrane. (Gene Ontology, GO_0005652)

Genes (120):
- LMNA (lamin A/C)
- LMNB1 (lamin B1)
- EMD (emerin)
- LMNB2 (lamin B2)
- ZMPSTE24 (zinc metallopeptidase STE24)
- LBR (lamin B receptor)
- BANF1 (barrier to autointegration nuclear assembly factor 1)
- ZNF233 (zinc finger protein 233)
- ZNF239 (zinc finger protein 239)
- CDK1 (cyclin dependent kinase 1)
- AGPAT2 (1-acylglycerol-3-phosphate O-acyltransferase 2)
- LEMD3 (LEM domain containing 3)
- SUN1 (Sad1 and UNC84 domain containing 1)
- PRR14 (proline rich 14)
- NUP153 (nucleoporin 153)
- BSCL2 (BSCL2 lipid droplet biogenesis associated, seipin)
- CASP6 (caspase 6)
- SYNE3 (spectrin repeat containing nuclear envelope family member 3)
- PLPP7 (phospholipid phosphatase 7 (inactive))
- ANKLE1 (ankyrin repeat and LEM domain containing 1)
- RCE1 (Ras converting CAAX endopeptidase 1)
- NUMA1 (nuclear mitotic apparatus protein 1)
- NUP155 (nucleoporin 155)
- TPR (translocated promoter region, nuclear basket protein)
- SUN5 (Sad1 and UNC84 domain containing 5)
- FBXO17 (F-box protein 17)
- SARS1 (seryl-tRNA synthetase 1)
- DES (desmin)
- MARS1 (methionyl-tRNA synthetase 1)
- SREBF1 (sterol regulatory element binding transcription factor 1)
- NUP93 (nucleoporin 93)
- GRHL3 (grainyhead like transcription factor 3)
- HDAC3 (histone deacetylase 3)
- NAT8 (N-acetyltransferase 8 (putative))
- CTCF (CCCTC-binding factor)
- NUP205 (nucleoporin 205)
- MYOD1 (myogenic differentiation 1)
- SYNE1 (spectrin repeat containing nuclear envelope protein 1)
- PUS3 (pseudouridine synthase 3)
- TBATA (thymus, brain and testes associated)
- SLC4A1AP (solute carrier family 4 member 1 adaptor protein)
- DNASE2B (deoxyribonuclease 2 beta)
- PODN (podocan)
- ZNF350 (zinc finger protein 350)
- CKAP2 (cytoskeleton associated protein 2)
- HLCS (holocarboxylase synthetase)
- EEF1D (eukaryotic translation elongation factor 1 delta)
- GFAP (glial fibrillary acidic protein)
- KLRC3 (killer cell lectin like receptor C3)
- CCNB1 (cyclin B1)
- YARS1 (tyrosyl-tRNA synthetase 1)
- TM7SF2 (transmembrane 7 superfamily member 2)
- HRAS (HRas proto-oncogene, GTPase)
- TMEM43 (transmembrane protein 43)
- FBXO8 (F-box protein 8)
- PPARG (peroxisome proliferator activated receptor gamma)
- CCND3 (cyclin D3)
- DPF2 (double PHD fingers 2)
- RNF123 (ring finger protein 123)
- H2AC17 (H2A clustered histone 17)
- H2AJ (H2A.J histone)
- H2AC12 (H2A clustered histone 12)
- H2AC14 (H2A clustered histone 14)
- H2AC7 (H2A clustered histone 7)
- H2AC11 (H2A clustered histone 11)
- RNASE1 (ribonuclease A family member 1, pancreatic)
- MACROH2A2 (macroH2A.2 histone)
- H2AC8 (H2A clustered histone 8)
- H2AC4 (H2A clustered histone 4)
- H2AZ2 (H2A.Z variant histone 2)
- MBNL2 (muscleblind like splicing regulator 2)
- H2AB1 (H2A.B variant histone 1)
- H2AB2 (H2A.B variant histone 2)
- MACROH2A1 (macroH2A.1 histone)
- NCAPD3 (non-SMC condensin II complex subunit D3)
- MAD2L1P1 (mitotic arrest deficient 2 like 1 pseudogene 1)
- NAP1L1 (nucleosome assembly protein 1 like 1)
- WRN (WRN RecQ like helicase)
- DUSP4 (dual specificity phosphatase 4)
- EP300 (EP300 lysine acetyltransferase)
- NUP107 (nucleoporin 107)
- NUP35 (nucleoporin 35)
- TCHH (trichohyalin)
- ATM (ATM serine/threonine kinase)
- CXXC1 (CXXC finger protein 1)
- LMO7 (LIM domain 7)
- IGF2 (insulin like growth factor 2)
- PRDM16 (PR/SET domain 16)
- SIN3B (SIN3 transcription regulator family member B)
- TRIM27 (tripartite motif containing 27)
- MECP2 (methyl-CpG binding protein 2)
- CASP3 (caspase 3)
- MAD2L1 (mitotic arrest deficient 2 like 1)
- DHCR7 (7-dehydrocholesterol reductase)
- PCNA (proliferating cell nuclear antigen)
- PSIP1 (PC4 and SRSF1 interacting protein 1)
- EFTUD2 (elongation factor Tu GTP binding domain containing 2)
- MYOG (myogenin)
- PAX7 (paired box 7)
- AKT2 (AKT serine/threonine kinase 2)
- TWIST2 (twist family bHLH transcription factor 2)
- TMPO (thymopoietin)
- FKBP4 (FKBP prolyl isomerase 4)
- RANBP2 (RAN binding protein 2)
- H3-7 (H3.7 histone (putative))
- DUOXA1 (dual oxidase maturation factor 1)
- H3-3B (H3.3 histone B)
- H3-3A (H3.3 histone A)
- PARP1 (poly(ADP-ribose) polymerase 1)
- DHCR24 (24-dehydrocholesterol reductase)
- POU2F1 (POU class 2 homeobox 1)
- H2AX (H2A.X variant histone)
- CIDEC (cell death inducing DFFA like effector c)
- AHCTF1 (AT-hook containing transcription factor 1)
- FKRP (fukutin related protein)
- A2M (alpha-2-macroglobulin)
- COA8 (cytochrome c oxidase assembly factor 8)
- HGS (hepatocyte growth factor-regulated tyrosine kinase substrate)
- HNRNPDL (heterogeneous nuclear ribonucleoprotein D like)
- EIF2AK2 (eukaryotic translation initiation factor 2 alpha kinase 2)
